# increased GTP binding

Organism: Schizosaccharomyces pombe
Source: PomBase single-locus phenotype annotations

A molecular function phenotype in which occurrence of GTP binding by a gene product (usually a protein) in a mutant is increased. The affected gene product may be encoded by the mutated gene, or by a different gene.

Genes whose perturbation gives this phenotype (6):
- gpa2 (heterotrimeric G protein alpha-2 subunit Gpa2): gpa2-V90A (amino_acid_mutation, Not assayed or wild type, Enzyme assay data) PMID:20139237; gpa2-L57P (amino_acid_mutation, Not assayed or wild type, Enzyme assay data) PMID:20139237; gpa2-K270E (amino_acid_mutation, Not assayed or wild type, Enzyme assay data) PMID:20139237
- rga2 (putative Rho-type GTPase-activating protein Rga2): rga2delta (deletion, Western blot assay) PMID:18793338
- ryh1 (Rab family GTPase Ryh1): ryh1-Q70L (amino_acid_mutation, Not assayed or wild type, Enzyme assay data) PMID:20623139
- rga5 (Rho-type GTPase-activating protein Rga5): rga5delta (deletion, Western blot assay) PMID:18256290
- rga7 (Rho-type GTPase-activating protein Rga7): rga7delta (deletion, Western blot assay) PMID:18793338
- pxl1 (paxillin-like protein Pxl1): pxl1delta (deletion, Western blot assay) PMID:18256290

Identifier: FYPO:0001724
Parent terms: is a abnormal GTP binding
